Compound: hydroxyprogesterone
Species: Homo sapiens
Database: DSigDB
Evidence: PubChem bioassay activity

Targets (3):
- NR3C1 (nuclear receptor subfamily 3 group C member 1): Potency 0.2754 uM; Potency 1.0682 uM
- ESR1 (estrogen receptor 1): Potency 1.3333 uM; Potency 15.089 uM; Ratio Potency (uM) 20.4913 uM; Potency 22.3872 uM
- AR (androgen receptor): Ratio Potency (uM) 0.00128805 uM; Potency 0.0024 uM; Ratio Potency (uM) 0.00268325 uM; Potency 3.8571 uM
